Organism: Drosophila melanogaster
Source: Gene Ontology annotations
Aspect: molecular function
Evidence codes: IDA direct assay; IEA electronic annotation

Genes annotated directly (1):
- Cmpk: enables, IDA PMID:14592433; IEA

GO term: dCMP kinase activity
Catalysis of the reaction: ATP + dCMP = ADP + dCDP.
Identifier: GO:0036431
Synonyms: ATP:dCMP phosphotransferase activity
Parent terms: is a deoxynucleoside phosphate kinase activity, ATP as phosphate donor
